Organism: Homo sapiens
Source: miEAA, MNDR precursor

microRNAs (12):
- hsa-mir-203a
- hsa-mir-1972-1
- hsa-mir-664a
- hsa-mir-486-1
- hsa-mir-151a
- hsa-mir-124-3
- hsa-mir-663a
- hsa-mir-509-1
- hsa-mir-451a
- hsa-mir-371a
- hsa-mir-124-2
- hsa-mir-1184-1

microRNA set: Carcinoma Hepatocellular
